Organism: Homo sapiens
Source: Probes & Drugs

Targets (47):
- LCK (LCK proto-oncogene, Src family tyrosine kinase): inhibitor; biochemical pActivity 6.38
- RIPK2 (receptor interacting serine/threonine kinase 2): inhibitor; biochemical pActivity 6.29
- TGFBR2 (transforming growth factor beta receptor 2): inhibitor; biochemical pActivity 5.79
- BMPR1B (bone morphogenetic protein receptor type 1B): inhibitor; biochemical pActivity 6.01
- MAPK7 (mitogen-activated protein kinase 7): inhibitor; biochemical pActivity 7.0
- BCR (BCR activator of RhoGEF and GTPase): inhibitor; biochemical pActivity 7.49
- CDK7 (cyclin dependent kinase 7): inhibitor; biochemical pActivity 6.05
- DDR1 (discoidin domain receptor tyrosine kinase 1): inhibitor; biochemical pActivity 6.16
- MARK2 (microtubule affinity regulating kinase 2): inhibitor; biochemical pActivity 5.69
- STK10 (serine/threonine kinase 10): inhibitor; biochemical pActivity 5.66
- NUAK2 (NUAK family kinase 2): inhibitor; biochemical pActivity 5.79
- FYN (FYN proto-oncogene, Src family tyrosine kinase): inhibitor; biochemical pActivity 5.94
- PTK6 (protein tyrosine kinase 6): inhibitor; biochemical pActivity 5.93
- TAOK1 (TAO kinase 1): inhibitor; biochemical pActivity 7.39
- DDR2 (discoidin domain receptor tyrosine kinase 2): inhibitor; biochemical pActivity 6.72
- RET (ret proto-oncogene): inhibitor; biochemical pActivity 7.35
- SRC (SRC proto-oncogene, non-receptor tyrosine kinase): inhibitor; biochemical pActivity 6.06
- AURKA (aurora kinase A): inhibitor; biochemical pActivity 8.24
- HCK (HCK proto-oncogene, Src family tyrosine kinase): inhibitor; biochemical pActivity 6.0
- BMP2K (BMP2 inducible kinase): inhibitor; biochemical pActivity 6.11
- MARK4 (microtubule affinity regulating kinase 4): inhibitor; biochemical pActivity 6.39
- NUAK1 (NUAK family kinase 1): inhibitor; biochemical pActivity 7.94; cellular pActivity 8.82
- PLK4 (polo like kinase 4): inhibitor; biochemical pActivity 7.25
- PRKD2 (protein kinase D2): inhibitor; biochemical pActivity 5.79
- STK16 (serine/threonine kinase 16): inhibitor; biochemical pActivity 5.87
- PRKAG1 (protein kinase AMP-activated non-catalytic subunit gamma 1): inhibitor; biochemical pActivity 6.28
- TGFBR1 (transforming growth factor beta receptor 1): inhibitor; biochemical pActivity 6.48
- SIK3 (SIK family kinase 3): inhibitor; biochemical pActivity 6.01
- PRKAA1 (protein kinase AMP-activated catalytic subunit alpha 1): inhibitor; biochemical pActivity 6.04
- YES1 (YES proto-oncogene 1, Src family tyrosine kinase): inhibitor; biochemical pActivity 6.41
- ULK1 (unc-51 like autophagy activating kinase 1): inhibitor; biochemical pActivity 7.34
- PIK3CG (phosphatidylinositol-4,5-bisphosphate 3-kinase catalytic subunit gamma): inhibitor; biochemical pActivity 7.29
- MARK3 (microtubule affinity regulating kinase 3): inhibitor; biochemical pActivity 5.84
- PRKD3 (protein kinase D3): inhibitor; biochemical pActivity 5.78
- PIK3CD (phosphatidylinositol-4,5-bisphosphate 3-kinase catalytic subunit delta): inhibitor; biochemical pActivity 6.96
- TAOK3 (TAO kinase 3): inhibitor; biochemical pActivity 7.11
- SIK2 (salt inducible kinase 2): inhibitor; biochemical pActivity 6.38
- ABL2 (ABL proto-oncogene 2, non-receptor tyrosine kinase): inhibitor; biochemical pActivity 6.37
- PRKAG2 (protein kinase AMP-activated non-catalytic subunit gamma 2): inhibitor; biochemical pActivity 6.12
- TAOK2 (TAO kinase 2): inhibitor; biochemical pActivity 7.37
- ABL1 (ABL proto-oncogene 1, non-receptor tyrosine kinase): inhibitor; biochemical pActivity 6.82
- ERCC2 (ERCC excision repair 2, TFIIH core complex helicase subunit): inhibitor; biochemical pActivity 6.1
- ACVR1 (activin A receptor type 1): inhibitor; biochemical pActivity 6.09
- TNK1 (tyrosine kinase non receptor 1): inhibitor; biochemical pActivity 6.44
- AURKB (aurora kinase B): inhibitor; biochemical pActivity 8.16
- ACVR1B (activin A receptor type 1B): inhibitor; biochemical pActivity 6.42
- JAK2 (Janus kinase 2): inhibitor; biochemical pActivity 6.24

Compound: XMD-17-51
